ZFAT (zinc finger and AT-hook domain containing)
Homo sapiens, ChEA3 tissue library, retina

Content: genes co-expressed with the factor in samples of this tissue

Co-expressed genes (300):
CCSER1, EYS, DPY19L1P1, EML6, CLPB, GRK4, RALGAPA1P1, SCLT1, PCDHAC1, CCDC62, RBKS, TSGA10, TMEM232, ALMS1, PARGP1, LRGUK, RANBP17, DNAH14, KIAA1614, C1QL3, LYST, SLC8A1, SNTG2, PLCG2, TULP4,
ZNF394, LRRC8B, ZZZ3, ZNF124, ANKAR, HMGN1P7, TRAJ29, ULK4, DYNC2H1, AC096949.1, DNAH7, OXNAD1, DHTKD1, FSBP, ETFBKMT, MAP3K1, BBS9, PCCA, AL513412.1, STPG2, APLF, TRAJ26, SYNE2, NDUFS1, DNAAF11,
PALS2, ZC3H6, TOGARAM1, VWA8, PON1, SLC1A2, CEP192, ZNF782, CATSPERT, HACE1, CDKL4, BRI3BP, RP11-176H8.1, LRBA, PNRC1, GPR75, OMA1, AHI1, RIMS2, TBC1D31, MLH3, PCDH15, RP11-74E24.2, TRAJ48, LRRC37A15P,
EXOC6, CCDC7, SFMBT2, RALGAPA1, RP11-346J10.2, TRAJ6, KCNIP4, TRAJ45, ASAH2B, COG2, NRSN1, GALK2, WDR7, VPS13D, THSD7B, LRRC34, ZNF483, PTER, WDR74, USH2A, AMER3, KCNB2, ZNF800, RP11-206L10.8, NEK10,
PIK3AP1, RP11-403I13.4, TRAJ38, FBXL4, PRELID2, RP11-467D10.2, HIPK3, FAM185BP, C1orf141, SYDE2, TRAJ47, KIAA0825, TRAJ44, KCNJ11, TRAJ42, TRAJ12, LIN7C, DISC1, RAD54B, ITPR2, ZNF736, TMEM67, FGD4, KRT8P46, TSNAX-DISC1,
RP11-1280N14.3, ZNF79, SPATA7, THSD1, AGTPBP1, AC011330.5, AL356053.1, GUK1, TRAJ31, SNX29, DNAI7, KIF27, CATSPERE, PARG, DPY19L2P2, PPP1R9A, BIRC6, DMD, ZFAND4, TRAJ46, ALG10B, PLCH2, LIFR, TRAJ39, FAM185A,
SERF1A, MSH3, ANO2, DCLK3, ARFGEF1, NPAT, IMPDH1, CEP350, BBS5, CSPP1, H4C2, ZGRF1, TRAJ28, GASK1A, TRAJ11, C2orf42, FRMPD2B, LMTK2, FAM78A, MGA, RGS9, N4BP3, WDR20, CTD-2060C23.1, RP11-98J23.2,
H4C3, TRAJ23, CTD-2193P3.1, ZPBP, SLC4A7, GDAP2, PRDM5, LPGAT1, SLC25A33, PIWIL4, ARID2, TIGD4, RIMBP3C, NSFP1, TRAJ17, CEP112, ACSL6, ARSG, SLC7A14, SAMD11, RGPD8, ATF7IP2, CAMSAP1, KLHL8, TRAJ19,
TRAJ21, ANKS3, HYCC2, DRC9, FMN1, ZNF564, MAP10, ZNF876P, SCAF8, TRAJ32, TRAJ13, PTPRU, IGSF11, ARL13B, CASP8AP2, CACNB2, RSRC1, KRT18P26, DNHD1, CROCC, GAN, LHFPL3, ZBTB24, RREB1, PLLP,
MTMR7, AKNA, TECPR1, ZNF91, AFG2A, FRMPD2, TRAJ37, PANK4, RBP3, MAN1A2, PIGH, ZNF727, GABRA1, AL022397.1, SCAPER, ZNF835, AIPL1, FAM135B, PDE8B, CDK13, RO60, HECTD1, RNGTT, PDE8A, METTL25,
LNPEP, TRAPPC12, LRFN2, FSCN2, SWT1, RBSN, RP4-791K14.2, RIMS1, LRRIQ1, HTR4, AC017028.1, SYNE1, MCUR1, JAK2, FGGY, HSPA4L, BANP, CC2D2A, RP11-367H5.8, GUSBP9, RP11-481N16.1, ARHGAP10, GDF10, GPHN, ZNF544,
DDB1, RP11-582E3.4, AKAP9, YAF2, RP11-262H14.5, GUCY2F, RP11-274B21.1, CCDC91, FAM169A, SAMD15, TMEM266, TRAJ36, PEX14, GUCY2D, LRIT1, PIK3R4, AC006195.2, ZNF639, PARP10, COBL, ABCA10, DUSP26, SLC25A16, KCNV2, JAKMIP1
